# FACIT collagen trimer

Organism: Macaca mulatta
Source: Gene Ontology annotations
Aspect: cellular component
Evidence codes: IEA electronic annotation

A collagen trimer that associates with collagen fibrils and consists of collagen monomers that contain two or more relatively short triple-helical domains connected by non-triple-helical sequences.

Genes annotated directly (3):
- COL12A1 (collagen type XII alpha 1 chain): part of, IEA
- COL21A1 (collagen type XXI alpha 1 chain): part of, IEA
- COL22A1 (collagen type XXII alpha 1 chain): part of, IEA

Further genes annotated to more specific terms (6):
- COL9A1 (collagen type IX alpha 1 chain)
- COL14A1 (collagen type XIV alpha 1 chain)
- COL9A3 (collagen type IX alpha 3 chain)
- COL16A1 (collagen type XVI alpha 1 chain)
- COL20A1 (collagen type XX alpha 1 chain)
- COL9A2 (collagen type IX alpha 2 chain)

Identifier: GO:0005593
Parent terms: is a collagen trimer; is a extracellular protein-containing complex; part of FACIT collagen complex
Child terms with annotated genes: collagen type IX trimer (3); collagen type XIV trimer (1); collagen type XVI trimer (1); collagen type XX trimer (1)
